# NONHSAG009780

Organism: Homo sapiens
Source: miEAA, NPInter precursor

microRNAs (5):
- hsa-mir-107
- hsa-mir-210
- hsa-mir-320a
- hsa-mir-411
- hsa-mir-98
